# PMC4349157 F1

Organism: Homo sapiens
Source: Enrichr library PFOCR Pathways 2023
Set type: genes read from a pathway figure of a published paper
Resource: https://pfocr.wikipathways.org/

Genes (9):
- GCLC (glutamate-cysteine ligase catalytic subunit)
- GSTP1 (glutathione S-transferase pi 1)
- GCLM (glutamate-cysteine ligase modifier subunit)
- LPA (lipoprotein(a))
- GPX1 (glutathione peroxidase 1)
- GSTP-PS
- SMPD1 (sphingomyelin phosphodiesterase 1)
- OPLAH (5-oxoprolinase, ATP-hydrolysing)
- GSTP2

Study: PMC4349157
